# ROX3 (Rox3p)

Organism: Saccharomyces cerevisiae
Source: ChIP-Atlas target genes
Method: ChIP-seq peaks within 1 kb of the transcription start site, averaged over public experiments; at most 1,000 genes are listed

Genes ranked by mean peak score (947):
YNR077C, YFL068W, YER190C-B, YML133C, YHR218W, YHL049C, YBL111C, YER189W, YPR202W, YFL064C, YRF1-8, YRF1-5, YRF1-1, YLR462W, YEL075C, YLR162W, YLR161W, YLR159W, YLR156W, RRT15, YLL066W-B, YRF1-7, YRF1-6, YRF1-3, YRF1-2,
YCR108C, RPL2B, YCR024C-B, PMP1, YOL166W-A, VHR1, RGI2, YFR057W, YDR524C-B, SNA2, RBA50, GCN4, HOG1, CCW12, YKL096C-B, CWP2, MAM3, GPD2, GPD1, TEF2, TEF1, SPO24, YGL188C-A, RPS26A, COX4,
UTR5, MTC7, HYP2, RPL17B, ATG27, RPS1A, ANP1, TCP1, CCT6, MIM1, MDM38, LAG2, RPL1B, RPL1A, MRM2, SRL1, ENV9, SNQ2, MCM3, TPO1, YOR342C, YPL257W-A, YML040W, YLR256W-A, YLR227W-A,
YLR157C-A, YJR026W, YGR027W-A, YER137C-A, YDR365W-A, YDR261C-D, CDC42, SDH9, RPS24A, YKR041W, UTH1, ERG25, ATG19, YDR261C-C, SPO20, SOK2, RPS25B, NUP2, ZTA1, RPS11B, FMP23, YPR137C-A, YJR028W, YAR010C, RPL19A,
AAC3, YJR029W, YGR027W-B, RPS6B, RPS6A, RPL36B, YPR137C-B, RPS30A, RPS27A, YNL054W-A, ZEO1, GIC2, YPL257W-B, YLR157C-B, YJR027W, YER138C, YER137C, YOL103W-A, YGR038C-A, TEM1, RPS1B, RPL16B, RPL11A, PRE2, MHF1,
DUF1, ADH1, YNL042W-B, YER138W-A, BOP3, GAG1, YLR406C-A, RPL31B, RPL27A, DCD1, YOR192C-C, RML2, UBP9, YHR007C-A, ERG11, TYE7, YGL007C-A, SKN1, PMA1, RPL23A, RPL36A, YGR050C, FMP48, AGE1, SIS2,
AIM29, TCM62, TRX1, PDC1, RPL40B, MLP1, HIS2, RPS25A, YPR158W-A, YOR142W-A, YMR051C, YML045W-A, YGR161C-C, YER159C-A, YDR316W-A, YDR098C-A, YBR012W-A, YOR072W-B, SGO1, YGR038C-B, VOA1, TDH3, YER160C, RPS7A, RKI1,
MNN4, YPR063C, ROX1, TDA3, RPL24B, ASI1, REC8, HAA1, YMR050C, TSR4, YOR142W-B, YPR158C-C, YDR098C-B, MIT1, RPS19B, RSM26, AIM25, YGR109W-B, YGR109W-A, CLB6, POP5, FUN19, BUD31, YGL039W, RPL42B,
LEU2, IMD2, YBL029W, YBL029C-A, CYR1, CTK2, RHB1, MRX19, NCE103, SPT8, ERG3, PCL1, SOD2, IES6, GLY1, SNU56, AMD2, NUP192, RPS12, YLR264C-A, RPS28B, YDL022C-A, DIA3, YPR158W-B, YML045W,
YDR316W-B, ARO5, GCD6, YLR159C-A, YLR157C-C, YLR156C-A, YLR154C-H, SHR5, MDY2, FAR3, PHO4, YLR227W-B, YOR289W, OST5, MTC3, MPD1, YOL103W-B, YML039W, PTR3, CDC14, FCF1, RPS16A, RPL13B, BBC1, YGR161C-D,
YDR365W-B, UBC9, UBC5, TGL2, YJR146W, RPS4A, HMS2, YBR012W-B, VPS71, ISD11, RPL28, YKU70, RIT1, YPR108W-A, THI4, SGT2, RPL18A, CLN1, MRPS8, AIM36, YVC1, TCB1, TEC1, GAT1, FRS2,
ALD6, CIT1, RPL35B, RPL35A, ARL1, ARF2, ARF1, YOR292C, RPS10A, YHR175W-A, YHR173C, TRM12, GIS4, ENO2, ENO1, CTR2, FBP1, YOL107W, INO4, UTP6, RPS18A, TAL1, CHS7, ERG5, TMA10,
NMA1, YHL015W-A, URA10, RPS20, NOT5, DUR3, UBC8, UBC12, UBC11, SPT7, HAP4, YDR262W, YPL060C-A, YJL114W, YHL009W-B, YHL009W-A, YAP3, CUS2, NPR3, PTP3, KEX1, ARO8, CLN2, BBP1, SLS1,
SES1, RRN5, PUT1, BUR6, ATG31, THI20, MLH2, ADR1, BCL1, YNL034W, VMA3, ARG80, YOP1, UGA4, TEN1, RAP1, LOT6, ORM1, PCL5, ERG7, GRX3, GID8, GAT2, UTP22, DUR12,
RSR1, TYW3, PEX25, CAR1, VPS73, PGM2, PGM1, PFS1, MSS1, MRPL3, TIF4631, BDF1, YMR247W-A, RKR1, ASF1, YJL028W, YJL027C, VPS53, SRF1, RPL41B, PMD1, LOT5, GLC7, FAS1, YDL009C,
APC11, YNL018C, RPS26B, PUB1, COM2, ATP1, VPH2, SPI1, SBA1, CLB5, ADY4, PMT7, YML054C-A, YML053C, TIM10, SKS1, RMI1, SWC5, YPR158C-D, YOR192C-B, YOR192C-A, YGR161W-B, YFL002W-A, YDR210W-B, YCL019W,
PEX27, EXG1, ARP10, YMR046C, YMR045C, YBL005W-B, YBL005W-A, HOR7, MUD1, RPL41A, URA4, HIS4, HHT2, HHF2, YLR326W, RPL38, YKL068W-A, RAD7, MRPS35, JJJ2, ASN2, SER1, RPS30B, FYV12, PHO23,
GCN20, YGR174W-A, CBP4, YML6, RPS17A, MIP6, COG8, RPS4B, MNL1, YFR035C, MRX18, PRP6, CDC26, NDL1, HAP1, SLO1, ISC10, BTN2, COG2, TIM9, PPT1, RPS3, YHR033W, SSM4, PDS5,
ACO2, YLR410W-B, YLR410W-A, YDR034C-D, YDR034C-C, YDR034C-A, SFG1, KCC4, AGP1, THI21, RPS22A, FET3, AAC1, RPA34, CLU1, PMP3, PRK1, BMT5, YAL037W, YAL037C-A, CDC19, FBA1, BLI1, MNT3, SVP26,
EST3, YBR013C, RPT6, GRX7, ALG13, RPC17, DFP3, SAT4, CRH1, YOR131C, ORT1, RPS9B, RPL21A, MIC19, DCV1, KRE6, STE6, CBT1, YNG1, RPL3, TDH2, SED1, PRE1, YJR056C, YIL102C,
YDR170W-A, SLU7, SEC7, BCH2, ERP2, PGK1, UTP20, ILV5, SPO13, YKU80, DDR2, SDS23, OLE1, NAT4, MOT3, YPR159C-A, IAT4, UBA2, GPH1, ERV15, SOP4, RPS14B, YDL007C-A, RPT2, MRPL10,
SBP1, SEM1, YKT6, YGR161W-A, YFL002W-B, YDR261W-A, YCL020W, SWI1, PEX1, MSH4, IRC15, TKL2, ARA2, WSC4, OCA5, HYM1, CUP9, MDJ1, HSP12, GMC1, RBP95, NTC20, HIT1, DFR1, PRM8,
ERV14, RPL6A, RPL26A, RPA135, SEC10, RPS31, PUT4, CIN1, RPL13A, EMP24, CHO1, QDR2, SEC59, MSP1, CDC8, HXT5, TRM13, MDH2, YOL019W-A, TOS7, YDR261W-B, RNR4, FKS1, CGR1, HXT3,
RPL15B, SCW10, FKS3, RPL16A, MET17, CSM2, CPP3, RPL39, LSM5, FTR1, ARO3, ATP25, GTA1, SSA1, ERD2, EFB1, SLX8, RPL23B, SNF11, IPT1, GND2, COQ6, ERV1, MIX23, PRY1,
AFT1, YNL284C-B, YNL284C-A, RPL8A, RPL7A, SRP102, INP2, RPS9A, APS3, RSM10, RNR2, ENA1, RPL12B, RFT1, PIM1, HAP3, BMH1, RPL10, FMP25, BUD20, NCE102, TIM13, OM14, NDE1, PAM16,
ZPR1, YGR210C, PSA1, HXT1, CYT1, RPS2, MON1, YGK3, RPL32, RPL25, ROX3, HKR1, RPL11B, MRP13, MDV1, ECM30, DIF1, CAR2, SNX4, REV1, SUN4, RPL9B, NAB3, GUP2, COA2,
RSF2, EFM3, BUD22, PAN1, CSI2, YLR154C-G, TAR1, PDR5, PDR15, UFO1, RPM2, PIR1, RPS0B, FRE8, PSH1, KAE1, YIL054W, GPP1, ASC1, AMN1, YOR302W, POL32, CPA1, HES1, THG1,
CMC4, SPO19, RPL5, BUD9, YGR117C, RPS23A, GLN1, YOR394C-A, RPL12A, DPH6, CYC3, CLN3, UPS2, YKL063C, TIM21, RPL26B, MSN4, SUR1, LCL1, YLR108C, RPL8B, KRE33, FYV6, FPS1, AHP1,
YAP6, SWM1, URA1, YKL183C-A, PRE7, FUI1, ARF3, STE23, ECM19, CCW14, SMT3, SDH7, GNP1, DOT6, RPL34B, MMF1, HSP150, RRG1, RPS13, RPL21B, VMA6, RPL6B, UBC6, UBC4, LYS20,
YIR018C-A, PCL2, VMA5, GPM1, MSN2, CCS1, MGA1, ISU1, GIP3, SUA5, SPO74, SSN8, KSH1, HSP42, MRS3, HTB2, HTB1, HTA2, TPI1, RPS23B, NAT3, MCD4, CLB1, GOT1, AAT2,
QCR6, UGO1, RPL27B, CIS3, PDR16, YCS4, SSP120, SLM4, RPS19A, ECM33, MCM1, YIL055C, RPL22B, CIN5, MFM1, RPS16B, YOL038C-A, RPS15, RPP2A, YER134C, GDI1, YMR265C, RTA1, RSN1, RPS0A,
PAU17, TIM23, TDA1, RCF2, HAS1, MRH1, PIR3, YHR214C-C, YHR214C-B, PMP2, GTT3, ESF1, RAD16, NDJ1, CYC8, STP4, SIT4, PPX1, MSC6, ICS2, GDS1, RPL30, RPL24A, MNN1, CLB2,
HCM1, RPS5, SIM1, PTK2, APS2, SCW11, YGR161W-C, RTS3, RPP0, TIR1, PUT7, YLR278C, GAS1, SCW4, YMR230W-A, RRP5, RPS14A, RPS10B, RPL33B, BPH1, ERG1, CAF40, RPS21B, LCB3, YJL047C-A,
UBX6, SOM1, PRB1, PCM1, TPO4, MOD5, MSB2, TSR1, RPS29B, RPL40A, MLP2, YGR146C-A, ECL1, TPO2, HTA1, DIP5, CBF2, ADK1, KNH1, ADP1, SSA4, YTM1, STE2, STE20, SHU1,
MRP4, FSF1, YER158C, HPF1, RPI1, RHO3, NOC4, ASN1, MBF1, BUD7, YHR054C, CUP1-2, CUP1-1, RRP40, RIB4, MUP1, KNS1, COX19, YOX1, TSA1, RPL2A, YPR148C, SSA2, POM33, YLR285C-A,
SOD1, RPN4, ADO1, PIL1, YNL146W, AMK1, MFA2, POC4, KES1, YHB1, CIT2, YAR1, HSP82, MNL2, VMA9, STP22, RSC1, RPS27B, LDB16, ECM12, YNL208W, RPS8A, AAR2, TIP1, YJL077W-B,
YJL077W-A, SFK1, PRY3, NET1, ICS3, ASK1, AQR1, VHR2, TFA2, RPL33A, MMS2, MF(ALPHA)2, MAD1, ACC1, MUS81, HAC1, YOL155W-A, YGP1, YBR085C-A, HHT1, HHF1, SIS1, LST8, ASI3, YDL129W,
RPP1B, YPL068C, TRS31, RGL1, TLD1, SIW14, UTR2, SPO77, WHI5, TGL5, SHU2, LPX1, PPA2, IPP1, YAP1, RPL4A, ERG6, RHO5, RPL4B, PSF1, FRD1, LIN1
